# IGF1R (insulin like growth factor 1 receptor)

Organism: Homo sapiens
Source: KEA3, PhosD.All library
Content: substrates predicted by PhosD

Predicted substrates (227):
FLNC, ABL2, GAB1, GRK2, ERBB2, SH3KBP1, PAX7, SGK1, CBL, MAPK8, KDR, CHUK, ARRB2, TRIM2, DNM2, PKN1, KIT, CBLB, DAB1, PTPRG, EPB41L3, MAP4K5, GRB2, CSNK1G2, SHANK3,
BCR, DOCK3, IRS1, FLNA, PDPK1, GAB2, CASS4, DOK4, TERF2IP, ROCK1, SHB, ERBB4, PASK, AKT1, TYK2, GRB14, RPS6KA1, PTPN11, SYK, VAV3, BUB1, GPR22, ABI1, FYN, RPS6KB1,
EGFR, ILK, IGFBP3, RET, GHR, PRKCZ, PIK3CD, KCNJ5, MET, CBLC, TJP1, TP53BP2, PRKCI, CNTFR, INSR, ZAP70, DOK5, EPHA3, SGK3, IL6R, UBASH3A, GPR37, RANBP2, EFS, STAT4,
MAPK9, TP53, FCGR2B, PRKCD, PTPRF, RPS6KB2, EPHB3, PTPN6, INPPL1, SGK2, SOCS2, ZEB2, ARRDC1, PTPRO, FER, DNMT1, PTPRK, PRKACA, MAP4K1, CRKL, GRK5, PAK2, MAP3K5, RASA1, REL,
MTA1, SBF1, KCNJ3, CSK, ARRB1, RIN3, MYLK2, PEAK1, NFASC, SRPK1, JAK3, FLT1, CDK7, NTRK1, RPS6KA3, DNM1, ABL1, SH3GLB1, DDR1, LRRK2, PDGFRA, CYTH2, MAPK14, MCAM, KDM1A,
PTK2, WNK1, FES, SHC1, SH3PXD2A, ASAP2, PIK3R1, DOCK1, IL1RAP, MTA2, CEACAM1, SOS1, ASAP1, STAT5A, MAPK8IP2, GPR183, STAT3, SIK2, CD2AP, STAT5B, CCKBR, IGF1R, GRB10, ARHGEF11, VAV1,
PRKDC, PRKCB, EPHB2, SHANK2, BCAR1, PTK2B, SOCS1, ASAP3, GATA4, ADRB2, IKBKB, SOS2, PIK3R2, TSHR, PRKCQ, PIK3R3, CSNK2A1, PKN2, HLA-B, PTPN4, ALK, PRKCG, CTTN, PDGFRB, FLNB,
PTPRJ, SH2B1, SRC, ERBB3, PIK3C2B, ARHGEF12, ARHGAP32, NCK2, CD47, PRKCE, PTPRB, WASL, PTPRU, BMX, FCGR2C, GRK6, SIX3, AKT3, CD4, TNK2, FRS2, IL4R, CRK, FGD1, CYTH3,
MYLK, KCNJ9, ARHGDIA, FGFR1, NEDD9, MAPK1, NCKIPSD, PAK1, MAPK4, UBASH3B, ARR3, NCK1, PRKD1, MTOR, PIK3CA, PIK3CB, ATR, HLA-C, WAS, CHD7, IRS2, TTN, JAK2, IRS4, NKX2-1,
JAK1, WEE1
